Organism: Homo sapiens
Source: miEAA, GO Annotations indirect mature

microRNAs (60):
- hsa-miR-1296-5p
- hsa-miR-142-3p
- hsa-miR-149-5p
- hsa-miR-155-5p
- hsa-miR-15a-5p
- hsa-miR-16-5p
- hsa-miR-181a-2-3p
- hsa-miR-186-5p
- hsa-miR-18a-3p
- hsa-miR-18b-3p
- hsa-miR-19a-5p
- hsa-miR-19b-1-5p
- hsa-miR-19b-2-5p
- hsa-miR-221-3p
- hsa-miR-222-3p
- hsa-miR-3157-3p
- hsa-miR-32-5p
- hsa-miR-320a-3p
- hsa-miR-335-5p
- hsa-miR-34b-3p
- hsa-miR-3613-5p
- hsa-miR-375-3p
- hsa-miR-3978
- hsa-miR-4257
- hsa-miR-4261
- hsa-miR-4328
- hsa-miR-4438
- hsa-miR-4527
- hsa-miR-4684-5p
- hsa-miR-4768-5p
- hsa-miR-4777-3p
- hsa-miR-4781-3p
- hsa-miR-4797-5p
- hsa-miR-484
- hsa-miR-497-3p
- hsa-miR-5003-3p
- hsa-miR-551b-5p
- hsa-miR-5683
- hsa-miR-610
- hsa-miR-615-3p
- hsa-miR-627-3p
- hsa-miR-6502-3p
- hsa-miR-6503-5p
- hsa-miR-6504-3p
- hsa-miR-6753-3p
- hsa-miR-6807-5p
- hsa-miR-6809-3p
- hsa-miR-6817-3p
- hsa-miR-6833-3p
- hsa-miR-6845-3p
- hsa-miR-6873-3p
- hsa-miR-7107-3p
- hsa-miR-7110-3p
- hsa-miR-7151-3p
- hsa-miR-7854-3p
- hsa-miR-874-3p
- hsa-miR-875-5p
- hsa-miR-92a-3p
- hsa-miR-92b-3p
- hsa-miR-98-5p

microRNA set: retrograde transport, vesicle recycling within Golgi (GO:0000301)
